# abnormality of the mandible

Organism: Homo sapiens
Source: Harmonizome dataset GWASdb SNP-Phenotype Associations
Set type: phenotype
Association: gene-phenotype associations by manual GWAS curation
Measurement: genetic association by data aggregation from genome-wide association and other genetic association studies

Any abnormality of the mandible, the bone of the lower jaw. (Human Phenotype Ontology, HP_0000277)

Genes (17):
- TSPAN9 (tetraspanin 9)
- MRC2 (mannose receptor C-type 2)
- APOL3 (apolipoprotein L3)
- PCSK5 (proprotein convertase subtilisin/kexin type 5)
- SLC24A4 (solute carrier family 24 member 4)
- ZNF618 (zinc finger protein 618)
- ULK4 (unc-51 like kinase 4)
- RHPN2 (rhophilin Rho GTPase binding protein 2)
- THRB (thyroid hormone receptor beta)
- FRMD4A (FERM domain containing 4A)
- LOC100506274 (uncharacterized LOC100506274)
- OXR1 (oxidation resistance 1)
- N4BP1 (NEDD4 binding protein 1)
- CCDC81 (coiled-coil domain containing 81)
- EXT2 (exostosin glycosyltransferase 2)
- FSTL4 (follistatin like 4)
- APP (amyloid beta precursor protein)

Link: http://jjwanglab.org/gwasdb/gwasdb2/gwasdb2/go_trait/HP:0000277
